Organism: Xenopus laevis
Source: Alliance of Genome Resources disease annotations
Evidence codes: IEA electronic annotation

Associated genes (2):
- ifnar2.S (interferon (alpha, beta and omega) receptor 2, gene 1 S homeolog): implicated via orthology, IEA based on IFNAR2 (Hsa)
- ifnar2.L (interferon (alpha, beta and omega) receptor 2, gene 1 L homeolog): implicated via orthology, IEA based on IFNAR2 (Hsa)

Disease: immunodeficiency 45
A primary immunodeficiency disease characterized by impaired control the replication of certain viruses and failure to develop an antiviral state in response to alpha-interferon or beta-interferon that has material basis in homozygous or compound heterozygous mutation in the IFNAR2 gene on chromosome 21q22.11.
Identifier: DOID:0111994
Synonyms: IMD45
Parent terms: is a autosomal recessive disease; is a primary immunodeficiency disease
